GO term: adenylate cyclase activity
Species: Sus scrofa
Database: Gene Ontology annotations
Description: Catalysis of the reaction: ATP = 3',5'-cyclic AMP + diphosphate.
Identifier: GO:0004016
Synonyms: adenylyl cyclase activity
Parent terms: is a cyclase activity; is a phosphorus-oxygen lyase activity
Aspect: molecular function
Evidence codes: IBA biological aspect of ancestor; IEA electronic annotation

Genes annotated directly (2):
- ADCY2 (adenylate cyclase 2): enables, IEA
- LOC100737927 (adenylate cyclase type 10): enables, IBA

Genes annotated directly: enables, IEA; IBA (9):
ADCY1, ADCY10, ADCY3, ADCY4, ADCY5, ADCY6, ADCY7, ADCY8, ADCY9
